Relations of Homo sapiens STIP1 in MSigDB transcription factor motif sets, through Pathway Commons

STIP1 has its expression controlled by HMGA1; HSF1; MAZ; PAX2; PPARA [PMID 19710929]; STAT6; TFCP2.